Set: chronic renal failure; kidney failure, chronic; nephrotic syndrome
Species: Homo sapiens
Database: Harmonizome dataset GAD Gene-Disease Associations
Description: disease cluster belonging to disease group renal (Genetic Association Database)
Set type: disease
Association: gene-disease associations curated from genetic association studies
Measurement: genetic association by data aggregation from genome-wide association and other genetic association studies

Genes (8):
- COQ2 (coenzyme Q2, polyprenyltransferase)
- KIRREL1 (kirre like nephrin family adhesion molecule 1)
- LAMB2 (laminin subunit beta 2)
- NPHS1 (NPHS1 adhesion molecule, nephrin)
- NPHS2 (NPHS2 stomatin family member, podocin)
- PDSS2 (decaprenyl diphosphate synthase subunit 2)
- PLCE1 (phospholipase C epsilon 1)
- WT1 (WT1 transcription factor)
